Phenotype: chemical compound excretion: decreased (acetate)
Species: Saccharomyces cerevisiae S288C
Database: Saccharomyces Genome Database phenotype annotations
Parent terms: is a chemical compound excretion: decreased

Genes whose perturbation gives this phenotype (1):
- SIR2 (NAD-dependent histone deacetylase SIR2): null, classical genetics, rich medium, amount of acetate secreted into the culture medium is reduced relative to wildtype PMID:23159490
